Organism: Homo sapiens
Source: miEAA, NPInter mature

microRNAs (57):
hsa-miR-105-3p, hsa-miR-1185-5p, hsa-miR-1206, hsa-miR-124-3p, hsa-miR-129-2-3p, hsa-miR-130a-3p, hsa-miR-148a-3p, hsa-miR-148b-3p, hsa-miR-150-3p, hsa-miR-152-3p, hsa-miR-15b-3p, hsa-miR-186-3p, hsa-miR-196a-3p, hsa-miR-19a-3p, hsa-miR-19b-1-5p, hsa-miR-19b-2-5p, hsa-miR-205-3p, hsa-miR-224-3p, hsa-miR-23a-3p, hsa-miR-23b-3p, hsa-miR-23c, hsa-miR-24-1-5p, hsa-miR-24-2-5p, hsa-miR-29a-3p, hsa-miR-3133,
hsa-miR-3146, hsa-miR-3153, hsa-miR-3163, hsa-miR-3192-5p, hsa-miR-340-3p, hsa-miR-34b-3p, hsa-miR-34c-3p, hsa-miR-4255, hsa-miR-4269, hsa-miR-4282, hsa-miR-4287, hsa-miR-4293, hsa-miR-4297, hsa-miR-433-3p, hsa-miR-450a-5p, hsa-miR-450b-3p, hsa-miR-483-3p, hsa-miR-513a-3p, hsa-miR-532-3p, hsa-miR-577, hsa-miR-582-3p, hsa-miR-587, hsa-miR-589-3p, hsa-miR-590-3p, hsa-miR-649,
hsa-miR-651-5p, hsa-miR-668-3p, hsa-miR-671-3p, hsa-miR-744-3p, hsa-miR-873-5p, hsa-miR-875-3p, hsa-miR-96-3p

microRNA set: GGNBP2
